nitrite transport
Mus musculus, Gene Ontology annotations

The directed movement of nitrite into, out of or within a cell, or between cells, by means of some agent such as a transporter or pore.

Identifier: GO:0015707
Parent terms: is a inorganic anion transport; is a nitrogen compound transport
Aspect: biological process
Evidence codes: IDA direct assay

Genes annotated directly (1):
- Slc11a1 (solute carrier family 11 (proton-coupled divalent metal ion transporters), member 1): acts upstream of or within, IDA PMID:8529105
